NADPH-iron-sulfur [2Fe-2S] protein oxidoreductase activity
Danio rerio, Gene Ontology annotations

Catalysis of the reaction: 2 oxidized [2Fe-2S]-[protein] + NADPH = 2 reduced [2Fe-2S]-[protein] + NADP+ + H+.

Identifier: GO:0160246
Parent terms: is a oxidoreductase activity, acting on iron-sulfur proteins as donors, NAD or NADP as acceptor
Aspect: molecular function
Evidence codes: IEA electronic annotation; ISS sequence or structural similarity

Genes annotated directly (1):
- ndor1 (NADPH dependent diflavin oxidoreductase 1): enables, IEA; ISS
